Organism: Homo sapiens
Source: miEAA, TAM Function precursor

microRNAs (2):
hsa-mir-21, hsa-mir-27a

microRNA set: Osteoblast Apoptosis
